microRNA set: neuropeptide receptor activity (GO:0008188)
Species: Homo sapiens
Database: miEAA, GO Annotations indirect mature

microRNAs (157):
hsa-miR-1-3p, hsa-miR-106a-5p, hsa-miR-106b-5p, hsa-miR-1206, hsa-miR-1225-3p, hsa-miR-1233-3p, hsa-miR-1249-5p, hsa-miR-128-3p, hsa-miR-1306-5p, hsa-miR-1321, hsa-miR-141-5p, hsa-miR-1468-3p, hsa-miR-17-3p, hsa-miR-17-5p, hsa-miR-181a-5p, hsa-miR-1827, hsa-miR-192-5p, hsa-miR-193b-5p, hsa-miR-204-5p, hsa-miR-205-3p, hsa-miR-20a-5p, hsa-miR-20b-5p, hsa-miR-211-5p, hsa-miR-2113, hsa-miR-215-5p,
hsa-miR-23b-3p, hsa-miR-25-5p, hsa-miR-26b-5p, hsa-miR-29b-2-5p, hsa-miR-302a-3p, hsa-miR-302b-3p, hsa-miR-302c-3p, hsa-miR-302d-3p, hsa-miR-302e, hsa-miR-3116, hsa-miR-3157-5p, hsa-miR-3170, hsa-miR-3173-3p, hsa-miR-3176, hsa-miR-3183, hsa-miR-326, hsa-miR-330-3p, hsa-miR-330-5p, hsa-miR-335-5p, hsa-miR-3667-3p, hsa-miR-3692-3p, hsa-miR-372-3p, hsa-miR-373-3p, hsa-miR-3922-3p, hsa-miR-3929,
hsa-miR-3943, hsa-miR-3976, hsa-miR-411-5p, hsa-miR-4266, hsa-miR-4438, hsa-miR-4453, hsa-miR-4478, hsa-miR-4510, hsa-miR-4538, hsa-miR-4633-5p, hsa-miR-4649-3p, hsa-miR-4691-3p, hsa-miR-4695-5p, hsa-miR-4716-3p, hsa-miR-4722-3p, hsa-miR-4722-5p, hsa-miR-4723-3p, hsa-miR-4723-5p, hsa-miR-4735-5p, hsa-miR-4739, hsa-miR-4755-5p, hsa-miR-4756-5p, hsa-miR-4768-3p, hsa-miR-4775, hsa-miR-4779,
hsa-miR-4781-5p, hsa-miR-4794, hsa-miR-4803, hsa-miR-485-5p, hsa-miR-5006-3p, hsa-miR-5010-3p, hsa-miR-5088-3p, hsa-miR-519d-3p, hsa-miR-520a-3p, hsa-miR-520b-3p, hsa-miR-520c-3p, hsa-miR-520d-3p, hsa-miR-520e-3p, hsa-miR-520f-3p, hsa-miR-520f-5p, hsa-miR-526b-3p, hsa-miR-532-5p, hsa-miR-548e-5p, hsa-miR-548l, hsa-miR-548p, hsa-miR-556-3p, hsa-miR-5582-3p, hsa-miR-567, hsa-miR-5698, hsa-miR-587,
hsa-miR-590-3p, hsa-miR-607, hsa-miR-6070, hsa-miR-6127, hsa-miR-6129, hsa-miR-6130, hsa-miR-6133, hsa-miR-617, hsa-miR-623, hsa-miR-633, hsa-miR-636, hsa-miR-642b-5p, hsa-miR-6504-3p, hsa-miR-6505-3p, hsa-miR-661, hsa-miR-664a-5p, hsa-miR-665, hsa-miR-671-3p, hsa-miR-6727-3p, hsa-miR-6734-3p, hsa-miR-6746-5p, hsa-miR-6752-3p, hsa-miR-6758-5p, hsa-miR-6769b-3p, hsa-miR-6771-5p,
hsa-miR-6794-5p, hsa-miR-6797-5p, hsa-miR-6800-3p, hsa-miR-6808-5p, hsa-miR-6817-3p, hsa-miR-6818-5p, hsa-miR-6825-5p, hsa-miR-6832-5p, hsa-miR-6853-3p, hsa-miR-6855-5p, hsa-miR-6856-5p, hsa-miR-6868-3p, hsa-miR-6870-5p, hsa-miR-6872-3p, hsa-miR-6873-3p, hsa-miR-6884-5p, hsa-miR-6890-5p, hsa-miR-6891-5p, hsa-miR-6893-5p, hsa-miR-7106-5p, hsa-miR-7110-3p, hsa-miR-7111-5p, hsa-miR-7151-3p, hsa-miR-7160-5p, hsa-miR-765,
hsa-miR-766-5p, hsa-miR-8063, hsa-miR-873-5p, hsa-miR-885-3p, hsa-miR-93-5p, hsa-miR-940, hsa-miR-98-5p
